Relations of Homo sapiens SPTLC3 in curated interaction databases, through Pathway Commons

SPTLC3 interacts with CDK7 (BioGRID) [PMID 36042349]; DDX39A (BioGRID) [PMID 32393512]; DUSP14 (BioGRID) [PMID 33961781]; HNRNPL (BioGRID) [PMID 28611215]; LRRC15 (BioGRID) [PMID 33961781]; POTEF (BioGRID) [PMID 33961781]; SELENBP1 (BioGRID) [PMID 33961781]; SPTLC1 (IntAct/DIP) [PMID 19416851]; SPTSSA (IntAct/DIP) [PMID 19416851]; SPTSSB (IntAct/DIP) [PMID 19416851]; VSIG8 (BioGRID) [PMID 33961781]; ZRANB1 (BioGRID) [PMID 35944360].
SPTLC3 is affected by pyridoxal 5'-phosphate(2-) (IntAct) [PMID 14681455, 19416851, 19648650, 33558761].
SPTLC3 is in a complex with SPTLC1 (IntAct/CORUM) [PMID 14681455, 17023427, 17331073, 19416851, 19648650, 33558761]; SPTLC2 (CORUM) [PMID 17331073]; SPTSSA (IntAct/CORUM) [PMID 14681455, 19416851, 33558761]; SPTSSB (IntAct/CORUM) [PMID 14681455, 19416851, 19648650, 33558761].